Transcription factor: PGR (progesterone receptor)
Species: Homo sapiens
Database: ChEA3 tissue library, colon
Content: genes co-expressed with the factor in samples of this tissue

Co-expressed genes (300):
NECAB1, DMD, LMOD1, SYNM, FILIP1, FOXP2, PRICKLE2, LMO3, SSPN, CACNA1C, ZNF208, PRKG1, RYR2, PDLIM3, RYR3, HLF, STAB2, BNC2, PGM5, SCN7A, PPP1R12B, POPDC1, CSPG4, C1QTNF7, KCNMA1,
PRUNE2, EML1, SVIL, RNF180, RUNX1T1, VIPR2, EPHA6, SORBS1, ATP1A2, PDE3B, PDZRN4, RNF150, MYLK, SLMAP, STON1, FBXO32, REEP1, DIXDC1, SYNPO2, METTL24, AMOTL1, CACNB2, KCNN3, MTURN, PTCHD1,
TNS1, NEXMIF, PBX1, MYOCD, PEG3, SLC8A1, ANKS1B, AC013461.1, STARD9, LPP, CPXM2, PRDM6, NFIA, MAB21L2, NRXN3, MEIS1, PDZRN3, KANK2, SETBP1, STARD13, CFAP91, SORBS2, DPP6, CTNNA3, DES,
DNM1P51, SEMA3E, CSRP1, SMYD1, MAMDC2, ZNF25, ARHGEF26, ANK2, KCNMB1, ASB2, GALNT17, PPP2R2B, ROR2, ARHGAP6, CPED1, ZCCHC24, FAT4, RP11-848P1.9, PLN, CASQ2, ITGA9, RBMS3, RP11-167N24.3, ACACB, NIBAN1,
CACNA2D1, DYNC1I1, UBE2Q2P1, NT5DC3, KIAA1614, ZC3H6, RGS9, AKAP6, CCBE1, THBS4, ABCA6, CDON, C3orf80, ASB5, TGFBR3, HSPB8, MSRB3, PLA2G5, CAB39L, ACTA2, LONRF2, TTC28, TMC3, ACTG2, TBC1D1,
RNF217, HAND2, SLC2A4, CC2D2B, KIAA0408, SLC24A3, NBEA, GUCY1B1, FBXL22, OLFML2A, MAP9, ITIH5, CNGA3, PRKAA2, CNN1, SERTAD4BP, ANO5, PALLD, CLVS2, ZEB1, LSAMP, SPARCL1, ATP2B4, GUCY1A2, MYH11,
PER3, TTC23, PDE5A, GUCY1A1, MEIS2, JPH2, SYDE2, HMCN2, ABCA9, ANKRD20A18P, CFL2, MYL9, SPEG, FPGT-TNNI3K, SYT16, FOXN3, TACR2, TAGLN, CCDC180, SMTN, EPHA7, DUSP19, FHL1, PTGIS, ZNF154,
PLEKHM3, IRAG1, TTBK2, ADRB3, LAMA2, RERG, SCHIP1, AC005588.2, TPCN2, USP9YP9, CACNA1H, RORA, TACC1, IFT38, ADCY5, HIF3A, USP9YP14, DDR2, LRRC7, PPP1R12A, DISP1, AC002429.5, ELOBP3, RP11-15B24.5, CSPG4P11,
FERMT2, HYDIN2, AC004076.9, RAB23, BMPR1A, SYNE1, RBFOX1, RBFOX3, NLGN1, ADCYAP1R1, LDB3, NPTX1, ITPR1, RP11-454P7.3, FGF10, ARHGAP10, RP11-358D17.1, KIZ, PCDH7, NUDT3, LARGE1, ITGA1, TRPC4, GDNF, RP1-274L7.4,
ZNF880, RAB9B, CLIP1, GRM5, RP11-822E23.6, CHL1, MPPED2, RP11-815J4.6, TPTEP1, ILK, MYOM1, DEPTOR, JAZF1, HOOK3, AC002366.3, ABCA1, RP11-755J8.1, NEGR1, ZNF404, RSU1P3, RPL7L1P9, CATIP, SCN1A, RP11-605P22.1, MITF,
SETMAR, DTWD1, HTR2A, CADM2, AKR1C8, POLR1HASP, DIRC3, PLEKHH2, MTCL1, NUTF2P3, AC093642.5, GUSBP2, AMZ1, LRCH2, RP11-726G1.1, RHEX, RP11-551L14.4, FLNC, P2RX7, BP-2189O9.2, MRGPRF, NRXN1, PYGO1, ZNF785, INSL6,
ANGPTL1, INSYN1, TNNI3K, SEPTIN14P19, LGALS17A, RPL23AP32, UHRF2P1, RPL36P19, ERLEC1P1, RP11-32B5.2, DCHS2, HSD17B13, TTC6, NR2E3, DGKB, ZNF483, SORCS1, RP11-252A24.2, ARMCX1, VSTM4, ZNF717, CCDC200, RP1-283E3.4, CHRDL1, PKD2L2
